microRNA set: glucose homeostasis
Species: Homo sapiens
Database: miEAA, miRPathDB GO Biological process mature

microRNAs (12):
hsa-miR-126-3p, hsa-miR-138-5p, hsa-miR-200c-3p, hsa-miR-203a-3p, hsa-miR-22-3p, hsa-miR-223-3p, hsa-miR-23a-3p, hsa-miR-33a-5p, hsa-miR-365a-3p, hsa-miR-425-3p, hsa-miR-576-5p, hsa-miR-625-3p
